# Abnormality of the wrist

Organism: Homo sapiens
Source: DisGeNET, all sources
Class: Anatomical Abnormality

Score 0.1 to 0.3 (10):
AKT1, ATP7A, COL2A1, BPTF, FN1, PSMD12, PTEN, TBX3, DYM, LMBR1

UMLS: C4021744
